Organism: Saccharomyces cerevisiae S288C
Source: Saccharomyces Genome Database phenotype annotations

Genes whose perturbation gives this phenotype (1):
- RCY1 (Rcy1p): null, large-scale survey PMID:10407277

Phenotype: resistance to chemicals: decreased (tetrindole mesylate)
Parent terms: is a resistance to chemicals: decreased
